Disease: Spine Osteoarthritis
Species: Rattus norvegicus
Database: Rat Genome Database disease ontology annotations
Description: A degenerative joint disease involving the SPINE. It is characterized by progressive deterioration of the spinal articular cartilage (CARTILAGE, ARTICULAR), usually with hardening of the subchondral bone and outgrowth of bone spurs (OSTEOPHYTE).
Identifier: DOID:9005882
Synonyms: Lumbar Osteoarthritis; Spinal Osteoarthritis
Parent terms: is a osteoarthritis; is a Spondylarthritis
Evidence codes: ISO sequence orthology

Genes annotated directly (6):
- Dusp1 (dual specificity phosphatase 1): ISO from CTD PMID:34697729
- Il6 (interleukin 6): ISO from CTD PMID:34697729
- Lrp5 (LDL receptor related protein 5): susceptibility, ISO PMID:17202888
- Mir337 (microRNA 337): ISO from CTD PMID:34697729
- Skp2 (S-phase kinase associated protein 2): ISO from CTD PMID:34697729
- Tnf (tumor necrosis factor): ISO from CTD PMID:34697729
